CORUM Protein Complexes
Organism: Homo sapiens
Source: Harmonizome
Proteins participating in complexes by manual literature curation

## TNPO2-RAN-NXF1 complex
Genes: NXF1, RAN, TNPO2

## Itga9-Itgb1-Thbs1 complex
A protein complex that consists of an alpha9-beta1 integrin complex bound to thrombospondin-1. (Gene Ontology, GO_0071134)
Genes: ITGA9, ITGB1, THBS1

## ARNT-HIF1A complex
Genes: ARNT, HIF1A

## CCND2-CDK4 complex
Genes: CCND2, CDK4

## Yy1-Ppargc1a-Frap1 complex
Genes: MTOR, PPARGC1A, YY1

## PINK1-MIRO2-Milton complex
Genes: PINK1, RHOT2, TRAK1

## KLC2-nKHC-uKHC kinesin complex
Genes: KIF5A, KIF5B, KLC2

## SCRIB-LGL2 complex
Genes: LLGL2, SCRIB

## ITGA3-ITGB1-CD63 complex
A protein complex that consists of an alpha3-beta1 integrin complex bound to the tetraspanin CD63. (Gene Ontology, GO_0071081)
Genes: CD63, ITGA3, ITGB1

## Trip(Br2)-Dp1-E2F1 complex
Genes: E2F1, SERTAD2, TFDP1

## SKI complex
A protein complex that regulates RNA degradation by the exosome complex. In Saccharomyces the complex has a heterotetrameric stoichiometry consisting of one copy each of Ski2p and Ski3 and two copies of Ski8p. (Gene Ontology, GO_0055087)
Genes: SKIC2, SKIC3, SKIC8

## ITGA6-ITGB1 complex
Genes: ITGA6, ITGB1

## Axin-SMAD3 complex
Genes: AXIN1, SMAD3

## c-Myc-Max-Arf complex
Genes: CDKN2A, MAX, MYC

## SKI-SMAD3 hexameric complex
Genes: SKI, SMAD3

## HIF1A-OS9-EGLN3 complex
Genes: EGLN3, HIF1A, OS9

## FAS-FADD-CASP8-CASP10 complex
Genes: CASP10, CASP8, FADD, FAS

## Pax3-Lef1-Tle4 complex
Genes: LEF1, PAX3, TLE4

## APP-FE65-LRP complex
Genes: APBB1, APP, LRP1

## Ectodermin-SMAD4 complex
Genes: SMAD4, TRIM33

## Securin-separase complex
Genes: ESPL1, PTTG1

## CASP8-FADD-MALT1-BCL10 complex
Genes: BCL10, CASP8, FADD, MALT1

## HDAC4-ERK1 complex
Genes: HDAC4, MAPK3

## ITGA3-ITGB1-CD151 complex
A protein complex that consists of an alpha3-beta1 integrin complex bound to the tetraspanin CD151. (Gene Ontology, GO_0071058)
Genes: CD151, ITGA3, ITGB1

## E2F1-Rb complex
Genes: E2F1, RB1

## NFKB1-NFKB2-REL-RELA-RELB complex
Genes: NFKB1, NFKB2, REL, RELA, RELB

## PPP2CA-PPP2R1A complex
Genes: PPP2CA, PPP2R1A

## Bipartite complex (TFC4, CTNNB1)
Genes: CTNNB1, TCF7L2

## JAK2-IL12RB2 complex
Genes: IL12RB2, JAK2

## SNX complex (SNX1a, SNX2, SNX4)
Genes: SNX1, SNX2, SNX4

